Organism: Candida albicans SC5314
Source: Gene Ontology annotations
Aspect: molecular function
Evidence codes: IBA biological aspect of ancestor

Genes annotated directly (1):
- CAALFM_C208620WA (uncharacterized protein): enables, IBA

GO term: K48-linked deubiquitinase activity
Hydrolysis of a ubiquitin unit from a ubiquitinated protein linked via the Lys48 residue of ubiquitin.
Identifier: GO:1990380
Synonyms: K48-specific deubiquitinase activity; K48-specific deubiquitinating activity; Lys48-specific deubiquitinase activity
Parent terms: is a deubiquitinase activity
